Podocytes
Homo sapiens, Enrichr library PanglaoDB Augmented 2021

Set type: marker genes of a cell type
Resource: https://panglaodb.se/

Genes (184):
NEBL, ADGRL2, DDAH1, RAI14, PRICKLE2, RAB3B, ENPEP, PLCE1, NUAK1, PODXL, SNX7, CTTN, PTH1R, MYO1B, FERMT2, TPM1, LUC7L2, PHLDB1, RND3, DES, NR2F2, FOXD1, FZD4, UACA, HTRA1,
PLEKHH2, ENAH, TOB1, ADAMTS13, TJP1, LAMC1, CORO2B, FOXC2, EPB41L5, SLC2A4, SMARCA1, ARHGEF17, ARHGAP24, DOCK5, TRIB2, PLSCR4, KIAA1217, EPB41L1, PALLD, ILDR2, MET, MAPT, LAMB2, MAFB, KANK1,
AJUBA, CDH13, NPHS1, RHPN1, S100A16, MYO1E, NLRP3, IQGAP2, NTN4, SULF1, PARD3B, WT1, CRB2, EFEMP1, GOLIM4, ZFP91, COL12A1, CCN2, PTPRG, CD80, FAT4, DST, LGR4, DPP4, PPIC,
EFNB1, CADPS2, APBB2, COL4A2, PLS3, BCAR1, NCKAP1, CDC42BPA, GNG12, SRGAP1, LIMCH1, OPTN, EGFR, YAP1, QKI, ADM, COL16A1, GPRC5A, TDRD5, ZBTB8A, TANC1, GJA1, LRRC49, TNS2, LCN2,
NAV2, ADCY6, PLOD2, SYNPO, CPE, NPHS2, HSPB8, SEMA3E, THSD4, THSD7A, SCARA3, ETF1, TMEM47, ADCY1, FAT1, WSB2, TCF21, KITLG, MAGI1, DOCK1, MERTK, DAB2IP, PTPN21, PTPRF, SH2D4A,
ANGPTL2, LAMA3, NPR1, PRRG1, WWTR1, ITGA3, CAP2, CLIC5, SH3BP4, TEAD1, MID1, COL4A5, MYO1D, PARVA, EMC2, COL4A4, FSTL1, NPR3, LRIG3, RASSF8, DACH1, AMOTL2, CD2AP, EHD4, CTNND1,
NFIB, ANTXR1, MAGI2, EMC7, SH3D19, CDKN1C, ITGB5, LIFR, COL4A3, LOXL2, AIF1L, BCAM, MPDZ, RHBDF1, PTPRO, PROS1, UNC13B, SEMA3G, RBFOX2, VEGFA, MYOC, LAMB1, PLPP3, LMX1B, FKBP9,
RASAL2, FOXC1, EDNRA, HSPA12A, COL4A1, CALD1, STARD13, CTNNAL1, CHST3
